PC(20:1(11Z)/22:1(13Z))
Homo sapiens, Harmonizome dataset HMDB Metabolites of Enzymes

Link: http://www.hmdb.ca/metabolites/HMDB08316
Set type: metabolite
Association: protein-metabolite associations by manual literature curation
Measurement: association by literature curation

Genes (77):
PLA2G3, PLA2G6, ATP8B1, LPCAT1, ATP8B2, PCYT1A, PLSCR4, PITPNA, ABCB4, PLA2G2E, LPCAT3, ATP8A2, PCYT1B, PLSCR1, SGMS2, LPCAT2, LYPLA2, PLA2G4A, PEBP4, ARFGAP1, PLD2, ATP10D, PLD6, CHPT1, SGMS1,
PITPNB, CLC, PLD4, CHKA, MOGAT2, PLB1, PLA2G2D, PLA2G12B, PLA2G2C, ATP8A1, PITPNM2, ATP11C, CEPT1, ATP10A, PTDSS1, PLSCR5, ATP8B3, PLCD3, PLA2G15, PLA2G4C, PLA2G5, PITPNM1, BDH1, PLD3, PLA2G4B,
PLA2G4F, PLA2G12A, PLSCR3, ATP10B, PLA2G2F, PNPLA6, PITPNM3, APOA5, PLTP, PEBP1, PLSCR2, ATP11B, LCAT, PLD1, PLA2G4D, ATP9A, PLA2G10, ATP11A, LRAT, PLA2G1B, PLA2G4E, PCTP, LYPLA1, ATP8B4, PLA2G2A,
PEMT, SCGB1A1
